Organism: Homo sapiens
Source: ChEA3 tissue library, skin
Content: genes co-expressed with the factor in samples of this tissue

Co-expressed genes (299):
MMP16, SALL4P1, ASPH, PPFIBP1, RP13-146A14.1, RP11-574E24.3, SLC5A3, SYTL5, GRAMD1B, TUBB8P1, RP11-381O7.3, DUXAP9, RP11-467M13.3, SNTB2, WI2-88277B6.1, COL19A1, EYA4, OR10D3, DYNC2H1, OR8G2P, RP11-601H16.1, NBPF5P, SACS, EIF3FP1, GOLGA2P11,
SOX5, RP11-236F9.2, RPL32P14, FNDC3A, PES1P1, SUCLA2P2, AP000705.6, MYH13, RP11-697E23.1, UHRF2, RPP40P1, POTEH, LA16C-3G11.7, CTD-2269E23.3, RP11-460N11.2, RP11-299H22.3, SUCLG2P4, MYH4, AC073091.2, BNIP3P4, UBR1, RP11-335E8.1, PMPCAP1, RP11-42L13.3, RASSF8,
SRSF1P1, STARD13, ART3, AC000374.1, OR51I1, ATXN3L, MCFD2, AL121578.5, POTEE, FP325317.1, OR8X1P, GS1-600G8.4, OR8D1, AC009310.1, PIBF1, AACSP1, AGMO, OR8B10P, RP11-275A14.1, DMRTA1, PHACTR2P1, OR51B3P, SLC26A2, MTAP, RP11-378I6.3,
OR8G1, TANC2, H2AP, RP11-419C19.1, ALK, CTD-2269E23.2, OR51B2, OR52D1, ATR, RP13-492C18.2, MYH1, OR8D2, AC104389.31, OR8B4, RP11-252A24.2, RP11-9J18.1, OR51M1, OR8G3, RP11-378I6.2, OR51B6, OR51Q1, DOCK5, GAMTP2, RP11-536C10.10, AKAP8P1,
DNAH2, OR8B8, AL356585.1, AL356585.2, OR51B8P, RAC1P9, POLR2J2, MED15P1, ZNF355P, BAGE2, OR51I2, NF1, OR8B2, AQP7P1, RP11-419C19.3, AL121578.7, TPTE, TXNL1P1, FOXR2, SRGAP2, POTEG, SLITRK5, RP11-536C10.26, FERRY3, BMS1P10,
RP11-702C7.1, GUSBP2, MOSMO, OR51J1, OR8Q1P, PCDHA9, AC098826.5, SLC20A1, MED15P7, ERBIN, OGT, CEMIP2, OR8B6P, PCDHA7, KLHL9, PCDHA8, ANKRD30A, UGGT2, ZNF780B, OR8C1P, DZIP1, COA1, NFYAP1, SRSF10, POLQ,
ITGB3, MOK, BMS1P22, RPGRIP1L, OR51A10P, ASPM, OR8A2P, NRP1, BIRC6, E2F6P3, POTEI, RP11-419L9.1, WDR27, BICD1, TOR1AIP2, POLK, PCDHA10, TUFMP1, IGKV1OR-3, ACTBL2, SH3TC2, NBEA, MRPL49P2, CDRT15P5, RP11-454P7.1,
AP005901.1, GNE, LBHD1, RP11-59D5__B.3, SMG1P5, HEATR1, SREK1, DCBLD2, PRKDC, CCDC144NL, HGF, TMEM161B, ITGA1, CCNYL2, STAG3L2, GTF2IP13, PCDHA3, AQP7P2, RP11-124L9.2, TP53TG3HP, RP11-288C17.1, RP11-1415C14.3, NF1P6, SMURF2, RP13-492C18.1,
OPRD1, PIK3C3, SPATA31C2, CAV1, ADAMTS6, RP11-498E11.2, GDNF, DPY19L3, SSR3, DPPA3P3, RP11-167P23.4, CRIM1, RP11-42L13.2, SLFNL1, HERC2P10, AL050303.11, LOXL3, BMS1P13, ARHGAP18, NCEH1, VENTXP3, RALGAPA1P1, KIAA1549L, ITGA10, ZNF594,
CALU, GS1-541M1.2, SERPINE2, CDC42BPA, GRAMD4P2, C12orf75, ARHGAP11B, RPL31P53, KNL1, NPAS2, RP4-814D15.1, MORN1, FAR2P1, NAA25, BOD1L1, FGF5, KCNV2, DNM1, CIP2A, THADA, OR8B1P, RP11-345K9.3, CENPIP1, NECTIN3, NRIP1,
ABCC6P1, RYR2, AK3P4, RAB26, FRMD6, CPLANE1, ZNF621, AL589743.1, ZNF225, VMP1, PCNX4, NR2C2, PCDHA5, THOC2, STAG3L3, GLIPR1, AC008072.1, TMPRSS5, SLC9A7, PARGP1, BLID, AC012512.1, AC013461.1, MTCO1P28, RP11-366M4.19,
BIRC2, RICTOR, OR8B9P, NBPF4, OR51K1P, CSPP1, DLC1, OR51B5, ATP2B4, MORC4, ZNF788P, FNDC3B, CEP170, STIL, IL13RA2, RP11-366M4.14, CCDC57, AQP7, SLC25A24P1, FANCB, SLF1, LOXL4, AC002075.3, FSD1L

Transcription factor: ZBTB38 (zinc finger and BTB domain containing 38)
